GO term: long-chain fatty acid-CoA ligase activity
Species: Canis lupus familiaris
Database: Gene Ontology annotations
Description: Catalysis of the reaction: a long-chain fatty acid + ATP + CoA = a long-chain fatty acyl-CoA + AMP + diphosphate. A long-chain fatty acid has an aliphatic tail containing 13 to 22 carbons.
Identifier: GO:0004467
Synonyms: long-chain acyl-CoA synthetase activity; long-chain-fatty-acid-CoA ligase activity; long-chain-fatty-acyl-CoA synthetase activity
Parent terms: is a fatty acid-CoA ligase activity
Child terms with annotated genes: arachidonate-CoA ligase activity (7); oleoyl-CoA ligase activity (3)
Aspect: molecular function
Evidence codes: IBA biological aspect of ancestor; IEA electronic annotation

Genes annotated directly: enables, IEA; IBA (8):
ACSBG1, ACSBG2, ACSBG3, ACSL3, LOC119869267, SLC27A3, SLC27A5, SLC27A6

Genes annotated directly: enables, IEA (7):
SLC27A1, ACSL5, SLC27A4, ACSL4, ACSL1, SLC27A2, ACSL6
